axonogenesis involved in innervation
Rattus norvegicus, Gene Ontology annotations

The neurite development process that generates a long process of a neuron, as it invades a target tissue.

Identifier: GO:0060385
Parent terms: is a axonogenesis; part of innervation
Aspect: biological process
Evidence codes: IBA biological aspect of ancestor; IEA electronic annotation; IMP mutant phenotype; ISO sequence orthology; ISS sequence or structural similarity

Genes annotated directly (7):
- Col25a1 (collagen type XXV alpha 1 chain): acts upstream of or within, ISO
- Itga4 (integrin subunit alpha 4): involved in, IMP PMID:16181811
- Ntrk1 (neurotrophic receptor tyrosine kinase 1): involved in, ISS; IEA; ISO
- Edn1 (endothelin 1): involved in, IEA; ISO
- Fgfr3 (fibroblast growth factor receptor 3): acts upstream of or within, ISO
- Nptx1 (neuronal pentraxin 1): acts upstream of or within, ISO | involved in, IBA
- Nrp1 (neuropilin 1): involved in, IEA; ISO

Genes annotated directly: involved in, ISO (4):
- Ece1 (endothelin converting enzyme 1)
- Ednra (endothelin receptor type A)
- Npr2 (natriuretic peptide receptor 2)
- Sema3a (semaphorin 3A)
